# MP_ASTHENOZOOSPERMIA

Organism: Mus musculus
Source: MSigDB 2026.2.Mm, Mammalian Phenotype Ontology

loss or reduction of the mobility of the spermatozoa, frequently associated with infertility

Members (352):
Qrich2, Adcy3, Ccdc28a, Chrna7, Insl5, Cabcoco1, Prnd, Prm2, Agfg1, Trip13, Lrrc23, Cyp17a1, Spaca1, Fsip2, Catsperd, Ano5, Taf4b, Tsks, Ube2j1, Drc1, Mak, Oprm1, Lrrc56, Gmcl1, Cabyr,
Ggt1, Gt(ROSA)26Sor, Zpbp, Lrp8, Rxrb, Fbxo7, Catsperz, Septin4, Pcsk4, Tcte1, Nup210l, Cadm1, Pfn3, Ccdc38, Galntl5, Dynlt2a1, Capza3, Taldo1, Cstf2t, Tnp1, Vps54, Ttll1, Ssmem1, Actl7b, Tnp2,
Morn2, Slc2a8, Kit, Lrriq1, Jund, Prm1, Meig1, Cdk16, Tbc1d20, Brdt, Lipe, Fbxo24, Tex44, Cox7b2, Ccdc181, Pldi, Dnah10, Aspm, Vdr, Tmf1, Tusc2, Dzip1, Odf1, Ncoa5, Tmem232,
Serpina5, Osbp2, Arl2bp, Rapgef6, Insl6, Tmem225, Gsk3a, Mns1, Cst8, Baz1a, Ccdc183, Acrbp, Adgrg2, Stk33, Pla2g3, Dnali1, Kpna2, Catsper1, Cfap91, Pfn4, Spata6, Tex38, Catsper2, Pgk2, Cplx1,
Atat1, Garin5b, Cnih4, Cst3, Etv5, Sox8, Nphp4, Ttll5, Prkaca, Dnaja1, Ccdc34, Ces5a, Kmt2e, Smpd1, Fam50b, Dynlt2b, Trpv6, Tssk3, Sh2b1, Ddhd1, Fshr, Cdc14a, Foxn1, Cftr, Fhl5,
Septin12, Cfap97d1, Lancl1, Kcng4, Neurl1a, Tmem217, Dnhd1, Fam170a, Cox6b2, Zfy2, Orai1, Fam209, Pltp, Garin5a, Pick1, Golga2, Rsph6a, Zbtb16, Inpp5b, Plp1, Dnah2, Kcnu1, Dnaaf5, Cfap52, Ct55,
Ccdc146, Mtmr14, Ephb6, AU040320, Dcun1d1, Dnah3, Styx, Garin2, Cfap61, Hspa4l, Crisp2, Tex50, Sppl2c, Lrguk, Henmt1, Tssk6, Cfap57, Spag17, Strbp, Psme4, Txnrd3, Dcaf17, Chd5, Ndufa13, Cfap70,
Hspa4, Spag16, Hipk4, Ankrd31, Styxl1, Ccin, Mlxipl, Ropn1, Garin3, Ophn1, Spem2, Ppp3r2, Ggnbp1, Tex19.1, Prss55, Rimklb, Ccer1, Wdr62, Lcn8, Tmprss12, Slc26a4, Cnot7, Reep6, Cfap69, Kif9,
Agtpbp1, Pip5k1a, Nfe2l2, H1f7, Cfap206, Spata20, Slc9c1, Iqcf1, Garin1b, Gapdhs, Catsper4, Brwd1, Ccdc188, Hoatz, Rnf133, Tekt3, Cep128, Ttc29, Gk2, Apob, Spata2, Galnt3, Sirt1, Slc22a14, Lztfl1,
Iqch, Tsnaxip1, Dnah1, Ros1, Akap4, Elk1, Herc4, Spag6l, Tex46, Cul4a, Misfa, Vdac3, Cfap47, Cfap58, Best1, Ccdc136, Smap2, Adcy10, Cyp19a1, Npepps, Drc7, Chdh, Cfap44, Guf1, Emc10,
Cfap45, Mrnip, Map3k4, Usp17lc, Dnah8, Ccdc157, Spmap2, Pla2g6, Spag9, AA467197, Zmym2, Trim41, Fkbp4, Ap1g1, Kctd13, Ccnyl1, Nsun7, Catsper3, Ttc21a, Rpl39l, Ldhc, Cfap157, Akap3, Ube2b, Lrrc46,
Gopc, Atp2b4, Ttll9, Slc25a28, Ccdc62, Poc1b, Arrdc5, Cby3, Cd59b, C2cd6, Tent5d, Dnah17, Spem1, Cbfa2t2, Or4m1, Ppp3cc, Vps13a, Pdcl2, Gorasp2, Cfap65, Tulp2, Taf7l, Slc26a8, Ak9, Katnal2,
Tekt2, Esr1, Cfap43, Mkrn2, Slc9a8, Spaca4, Clxn, Atp1a4, Armc2, Iqub, Bscl2, Tekt4, Nxf2, Mycbpap, Prss50, Hmgb2, Odf2, Cep78, Ccdc63, Xpo4, Tssk4, Bbof1, Adad1, Exo1, Katnb1,
Odf4, Cabs1, 4930590J08Rik, Lgr4, Cetn1, Smcp, Tppp2, Dpcd, Kdm3a, Zdhhc19, Ing2, Iqcg, Tmem249, 1700010I14Rik, Dlec1, Itpripl1, Fshb, Rabl2, Eno4, Tpte, Golga3, Sypl1, Mfsd6l, Armc3, Pithd1,
Dnaaf6rt, Cfap119

Exact source: MP:0002675
